# YY1 (YY1 transcription factor)

Organism: Homo sapiens
Source: ChEA3 tissue library, all tissues
Content: genes co-expressed with the factor in samples of this tissue

Co-expressed genes (300):
RP5-928E24.4, LYPD4, RP11-24B13.2, CPEB1, PTGR3, RP11-154D6.2, C1DP2, HNRNPL, GFOD1, RP11-628J14.1, TRIM53AP, EI24, AC004386.4, RNF215, SLC60A2P1, RP11-484L7.1, RP11-366M4.19, CTD-2062F14.2, RP11-554D14.4, TRIM51BP, EEF1A1P31, PRAMEF18, RFPL4B, RP11-432M8.11, RP11-432M8.17,
NAALADL2, USP7, SPG7, NUBPL, TRIM43B, TRIM43, KHDC1L, RP11-432M8.8, FRG2B, IBA57, SALL4, B3GNT7, FEM1A, SSU72L4, URI1, C1DP4, RP11-88I21.1, TRIM49D1, SSU72L6, CFAP251, KPNB1, NABP1, TRIM53CP, HMGN1P14, CDC25A,
RPS6KA6, SSU72L5, NUP153, TRIM49D2, SSU72L2, RNF122, ZNF688, RPL7A, WASF2, MYBL2, PRAMEF19, PLAG1, TRIM49C, MEMO1, ZNF280A, ZNG1C, UBA2, AC006509.7, MTA2, RP11-341D18.2, FRG2C, MTCO3P22, FOXR1, PHF13, TRIM28,
RPS3AP46, BIK, HTATSF1P1, RBMY1A1, RCC2, RAB12, FAM151A, TRIM53BP, RHOXF2B, SCYL3, ZSWIM1, GATAD2A, ALYREF, ETF1, TTL, TRIM43CP, KRTAP12-2, BRI3BP, CHAF1A, SPMIP9, CCNI2, ARHGEF10, DPRX, SERBP1, NOG,
PTBP1, KRTAP12-3, EYA1, DNAJB5P1, DUXA, RP11-354K4.1, TRIM49B, PRR23D1, RP11-321E2.13, HNRNPD, KHDRBS1, PCBP1, MCM6, RP11-329N22.2, NSD2, SENP2, KDM4E, ENTR1, HNRNPUL1, PPP4R3A, SP1, PRR20C, PRAMEF20, SRGAP1, ATF6,
NSD1, PABPC1, TPT1, PAN3, RP11-795H16.2, COG8, DIO2, KHSRP, IRF2BPL, TRIM49, CCDC178, ADNP2, RPS7, HOXA5, RP11-507K12.1, PPP1CC, MAZ, DDX21, HNRNPAB, RPS8, RPRD2, UBE2S, RPL4, HNRNPA3, RP11-358L22.2,
EIF3B, ARGFX, FGF8, PPARG, FOXD2, SUZ12, SLC25A48, MFN1, RP11-324H7.1, MTA1, FRAT2, ZNF598, SETD1A, GANC, KHDC1P1, PITX1, MT-ND1, SFPQ, CTD-2299E8.1, RPSA, BACH2, TRIM33, DHX37, TCF3, VDAC1P8,
EIF1AX, EP400, PRAMEF17, NTNG1, FRG2, TCOF1, RCC1, GBP1P1, GTF3C4, GCM1, RPL12, EEF2, PABPC4, TOPBP1, HCFC1, BAHD1, WDR5, DKC1, PRAMEF27, NUP210, XPO1, ZNF679, DMWD, TIMM50, BAZ1B,
WAPL, TRRAP, ARHGAP11A, RBM15B, STK24, FKBP4, UBTF, MORC2, BRD2, TRIML2, HDGFL1, ZNF723, PRR23D2, RBPMS2, PDCL3, OSBPL10, PCNX2, PA2G4, TAF4B, LRRC69, RPL10L, PHB2, MTCO1P42, RPL10A, ZNF705G,
NAA50, GIP, ILF3, SMC4, SIX3, SSRP1, ZNF493, SAPCD2, NUP205, XPOT, LARP1, HDGF, RP11-93O17.2, CD47, RPS17, RP11-292B8.2, FBL, HIPK4, H2AX, NF1P9, ARID1A, FAM124A, TPRX1, U2AF2, BEND3,
TAF5L, TOP1, PCBP2, RP11-179A10.2, CDT1, CCNE1, GATA6, ZNF581, ARIH1, PRKCI, CCAR1, YTHDF1, KRTAP10-7, RP11-38O23.4, KCTD3, RPL7AP64, BRPF1, KLF16, RPL29, CAD, CCT6P4, MEX3C, RP11-113I24.1, LMNB1, ZSCAN5B,
TFDP1, EMC8, HNRNPF, PRKDC, KDM3B, RRP1B, RPS10, POLE, LMNB2, YBX1, GON4L, DAZAP1, ATF4, ZNF705A, HASPIN, PFAS, CNOT1, PAX5, SYNCRIP, SF1, TICRR, CSNK1E, RCOR1, NCAPD2, EIF4B
